Organism: Caenorhabditis elegans
Source: WormEnrichr library Coexpression Predicted GO Biological Process 2018
Set type: genes predicted for the term from their co-expression with genes already linked to it

Genes (199):
acly-1, dig-1, Y38F2AR.12, trpp-8, gtl-1, gly-5, mlk-1, inx-16, cyp-33E1, catp-7, zipt-16, fshr-1, eff-1, C01B10.3, pcp-3, sma-6, kcc-2, R07E3.4, pcp-1, acy-4, F32H5.1, F35F10.1, qdpr-1, dpyd-1, srdh-1,
abhd-3.2, sulp-7, tag-123, coq-1, dpy-31, cbl-1, Y7A5A.1, gob-1, flr-1, adt-2, glna-1, mlt-7, fozi-1, gta-1, plc-1, fut-8, vha-20, amt-4, txt-11, tdo-2, pgp-12, kgb-1, pah-1, ppk-3, tmem-135,
slc-9B.2, zipt-2.2, pgp-11, epg-5, mans-2, acy-3, K07E3.4, avr-15, egl-15, ldp-1, cnnm-2, sma-10, Y105C5A.24, Y16B4A.2, mrp-1, ace-2, gon-2, nhx-3, C14H10.3, ctsa-1.1, pgp-3, nhx-2, aagr-2, strt-10, F56F10.1,
R07E3.1, elo-5, haao-1, gcp-2.1, csq-1, R08F11.1, catp-5, slc-36.2, Y70G10A.3, cyp-33C7, R07B7.9, rhr-1, pgp-10, C04E12.5, F11F1.1, R09F10.1, kin-16, R02F2.8, cyp-34A5, acox-1.4, aex-1, nep-2, acs-1, ncr-1, K02F3.2,
nhx-4, F19C7.4, snf-3, K12H4.7, glna-2, prdh-1, ctsa-2, hgo-1, smp-2, sulp-2, vha-6, ttm-2, cdr-2, daf-12, Y32F6A.4, pck-2, bas-1, B0252.1, C26B9.5, elo-6, itr-1, trak-1, pept-3, haf-7, gana-1,
haf-9, cyp-33E2, cyp-33C9, kcc-1, B0303.11, oatr-1, abt-4, aagr-1, slo-2, sulp-8, ceh-18, ctsa-4.1, C17B7.5, cpz-2, hacl-1, lgc-32, gas-1, aman-3, gcy-28, spl-3, dhp-1, gba-1, slc-17.6, pmt-2, mrp-3,
srp-6, klf-1, Y32F6B.1, kin-29, vha-5, lfe-2, him-4, nspg-6, apy-1, pcp-2, fbl-1, F09G2.1, hrg-7, sptl-1, vglu-3, twk-25, AC3.5, kynu-1, sesn-1, nhr-80, T16G12.1, bar-1, dhcr-24, gon-1, nhr-85,
bli-3, catp-3, twk-34, mgl-2, pcp-4, pod-2, kmo-1, unc-22, pbo-4, ctsa-3.1, C04E12.4, mca-2, cyp-34A8, pxn-2, C45E5.1, spl-1, C05C8.7, K08D8.5, lin-18, daf-9, haf-4, zipt-2.1, C26C6.9, got-1.2

Gene list: glycoprotein metabolic process (GO:0009100)
